resistance to magnesium chloride
Schizosaccharomyces pombe, PomBase single-locus phenotype annotations

An increased chemical resistance phenotype observed in the vegetative growth phase of the life cycle in which cells grow in the presence of a higher concentration of magnesium chloride than normal.

Identifier: FYPO:0005969
Synonyms: resistance to magnesium chloride during vegetative growth; resistance to magnesium dichloride; resistance to MgCl2; resistant to magnesium chloride
Parent terms: is a increased resistance to chemical during vegetative growth

Genes whose perturbation gives this phenotype (145):
- acp2 (F-actin-capping protein beta subunit acp2): acp2delta (deletion, cell growth assay) PMID:37787768
- ada1 (adenosine deaminase Ada1): ada1delta (deletion, cell growth assay) PMID:37787768
- adn2 (transcription factor): adn2delta (deletion, cell growth assay) PMID:37787768
- alg12 (dolichyl-P-Man:Man(7)GlcNAc(2)-PP-dolichyl-alpha-1,6-mannosyltransferase): alg12delta (deletion, cell growth assay) PMID:37787768
- amk2 (serine/threonine protein kinase AMPK (beta) regulatory subunit Amk2): amk2delta (deletion, cell growth assay) PMID:37787768
- asl1 (O-glucosyl hydrolase Asl1): asl1delta (deletion, cell growth assay) PMID:37787768
- atg4 (Atg8 deconjugator Atg4): atg4delta (deletion, cell growth assay) PMID:37787768
- atg5 (autophagy-associated protein Atg5): atg5delta (deletion, cell growth assay) PMID:37787768
- atp2 (F1F0 ATP synthase subunit beta): atp2delta (deletion, cell growth assay) PMID:37787768
- atp3 (F1-ATPase gamma subunit atp3): atp3delta (deletion, cell growth assay) PMID:37787768
- brl2 (histone H2B-K119 ubiquitin ligase complex (HULC) subunit, ubiquitin-protein ligase E3 Brl2): brl2delta (deletion, cell growth assay) PMID:37787768
- cbp1 (ARS-binding protein Cbp1): cbp1delta (deletion, cell growth assay) PMID:37787768
- cbp8 (protein Cbp8): cbp8delta (deletion, cell growth assay) PMID:37787768
- cbs2 (protein kinase activator): cbs2delta (deletion, cell growth assay) PMID:37787768
- ccq1 (shelterin complex HEAT repeat subunit Ccq1): ccq1delta (deletion, cell growth assay) PMID:37787768
- cdr1 (serine/threonine protein kinase (NIM1 family) Cdr1/Nim1): cdr1delta (deletion, cell growth assay) PMID:37787768
- chz1 (histone chaperone Chz1): chz1delta (deletion, cell growth assay) PMID:37787768
- clr3 (class 2 histone deacetylase Clr3): clr3delta (deletion, cell growth assay) PMID:37787768
- cmc2 (cytochrome c oxidase biogenesis protein cmc2): cmc1delta (deletion, cell growth assay) PMID:37787768
- cmr2 (AMP binding enzyme): cmr2delta (deletion, cell growth assay) PMID:37787768
- cpn1 (caprin): cpn1delta (deletion, cell growth assay) PMID:37787768
- csx1 (RNA-binding protein Csx1): csx1delta (deletion, cell growth assay) PMID:37787768
- cti1 (Cut3-interacting exosome subunit Cti1): cti1delta (deletion, cell growth assay) PMID:37787768
- cts2 (chitinase): cts2delta (deletion, cell growth assay) PMID:37787768
- dcd1 (deoxycytidylate deaminase): dcd1delta (deletion, cell growth assay) PMID:37787768
- dcn1 (neddylation protein Dcn1): dcn1delta (deletion, cell growth assay) PMID:37787768
- dcw1 (mannan endo-1,6-alpha-mannosidase): dcw1delta (deletion, cell growth assay) PMID:37787768
- def1 (RNAPII degradation factor Def1): def1delta (deletion, cell growth assay) PMID:37787768
- dfg502 (mannan endo-1,6-alpha-mannosidase): dfg502delta (deletion, cell growth assay) PMID:37787768
- did4 (ESCRT-III subunit protein DID4): did4delta (deletion, cell growth assay) PMID:29856841
- doa10 (ubiquitin ligase Doa10): doa10delta (deletion, cell growth assay) PMID:37787768
- dot2 (ESCRT-II subunit protein Dot2): dot2delta (deletion, cell growth assay) PMID:29856841
- dre4 (splicing-associated factor Dre4): dre4delta (deletion, cell growth assay) PMID:37787768
- dsc2 (Dsc E3 ligase complex subunit Dsc2): dsc2delta (deletion, cell growth assay) PMID:37787768
- dsc3 (protein dsc3): dsc3delta (deletion, cell growth assay) PMID:37787768
- ebs1 (EST1 family protein): esl1delta (deletion, cell growth assay) PMID:37787768
- eng1 (cell septum surface endo-1,3-beta-glucanase Eng1): eng1delta (deletion, cell growth assay) PMID:37787768
- erg5 (C-22 sterol desaturase Erg5): erg5delta (deletion, cell growth assay) PMID:37787768
- erv2 (sulfhydryl oxidase): erv2delta (deletion, cell growth assay) PMID:37787768
- frp1 (Fe(3+)-chelate reductase Frp1): frp1delta (deletion, cell growth assay) PMID:37787768
- gap1 (GTPase-activating protein Gap1): gap1delta (deletion, cell growth assay) PMID:37787768
- gdh2 (NAD-dependent glutamate dehydrogenase Gdh2): gdh2delta (deletion, cell growth assay) PMID:37787768
- ggt2 (gamma-glutamyltranspeptidase Ggt2): ggt2delta (deletion, cell growth assay) PMID:37787768
- git3 (G-protein-coupled receptor Git3): git3delta (deletion, cell growth assay) PMID:37787768
- hal4 (serine/threonine protein kinase Hal4): hal4delta (deletion, cell growth assay) PMID:37787768
- ham1 (nucleoside triphosphatase Ham1): ham1delta (deletion, cell growth assay) PMID:37787768
- hem3 (hydroxymethylbilane synthase): hem3delta (deletion, cell growth assay) PMID:37787768
- hrd3 (HRD ubiquitin ligase complex subunit): hrd3delta (deletion, cell growth assay) PMID:37787768
- hst2 (histone deacetylase, Sirtuin family, NAD-dependent Hst2): hst2delta (deletion, cell growth assay) PMID:37787768
- iec1 (Ino80 complex subunit Iec1): iec1delta (deletion, cell growth assay) PMID:37787768
- iwr1 (RNA polymerase II nuclear import protein Iwr1): iwr1delta (deletion, cell growth assay) PMID:37787768
- ker1 (DNA-directed RNA polymerase I complex subunit Ker1): ker1delta (deletion, cell growth assay) PMID:37787768
- ldb1 (LIM domain binding protein): ldb1delta (deletion, cell growth assay) PMID:37787768
- lem2 (LEM domain nuclear inner membrane protein Heh1/Lem2): lem2delta (deletion, cell growth assay) PMID:37787768
- lsb5 (protein lsb5): lsb5delta (deletion, cell growth assay) PMID:37787768
- ltv1 (ribosome biogenesis protein Ltv1): ltv1delta (deletion, cell growth assay) PMID:37787768
- mac1 (protein Mac1): mac1delta (deletion, cell growth assay) PMID:37787768
- mak3 (phosphorelay sensor kinase Mak3): mak3delta (deletion, cell growth assay) PMID:37787768
- mas5 (DNAJ domain-containing protein Mas5): mas5delta (deletion, cell growth assay) PMID:37787768
- mbx1 (DNA-binding transcription factor, MADS-box Mbx1): mbx1delta (deletion, cell growth assay) PMID:37787768
- mdh1 (malate dehydrogenase): mdh1delta (deletion, cell growth assay) PMID:37787768
- mdm31 (protein Mdm31): mdm31delta (deletion, cell growth assay) PMID:37787768
- mkh1 (MEK kinase (MEKK) Mkh1): mkh1delta (deletion, cell growth assay) PMID:37787768
- mms2 (ubiquitin-conjugating enzyme Mms2): mms2delta (deletion, cell growth assay) PMID:37787768
- mug28 (RNA-binding protein Mug28, implicated in mRNA processing): mug28delta (deletion, cell growth assay) PMID:37787768
- naa30 (NatC N-acetyltransferase complex catalytic subunit Naa30): naa30delta (deletion, cell growth assay) PMID:37787768
- naa35 (NatC N-acetyltransferase complex subunit Mak10): naa35delta (deletion, cell growth assay) PMID:37787768
- naa38 (putative NatC N-acetyltransferase non-catalytic subunit Naa38): naa38delta (deletion, cell growth assay) PMID:37787768
- ncs1 (calcium-binding protein): ncs1delta (deletion, cell growth assay) PMID:37787768
- nht1 (Ino80 complex HMG box subunit Nht1): nht1delta (deletion, cell growth assay) PMID:37787768
- not2 (CCR4-Not complex subunit Not2): not2delta (deletion, cell growth assay) PMID:37787768
- nrm1 (protein nrm1): nrm1delta (deletion, cell growth assay) PMID:37787768
- nud3 (nuclear movement protein nudc): nud3delta (deletion, cell growth assay) PMID:37787768
- nup37 (nucleoporin): nup37delta (deletion, cell growth assay) PMID:37787768
- paf1 (RNA polymerase II-associated Paf1 complex protein): paf1delta (deletion, cell growth assay) PMID:37787768
- par2 (serine/threonine protein phosphatase PP2A regulatory subunit B-56 Par2): par2delta (deletion, cell growth assay) PMID:37787768
- pck2 (protein kinase C Pck2): pck2delta (deletion, cell growth assay) PMID:34198697
- pdp1 (PWWP domain protein Pdp1): pdp1delta (deletion, cell growth assay) PMID:37787768
- pdp3 (PWWP domain-containing protein): pdp3delta (deletion, cell growth assay) PMID:37787768
- pdr16 (sec14 family protein): pdr16delta (deletion, cell growth assay) PMID:37787768
- pds5 (sister chromatid cohesion factor Pds5): pds5delta (deletion, cell growth assay) PMID:37787768
- pek1 (MAP kinase kinase Pek1): pek1delta (deletion, cell growth assay) PMID:37787768
- pet801 (mitochondrial carrier, S-adenosylmethionine): pet801delta (deletion, cell growth assay) PMID:37787768
- pex7 (peroxin-7): pex7delta (deletion, cell growth assay) PMID:37787768
- pgt1 (plasma membrane glutathione transmembrane transporter Pgt1): pgt1delta (deletion, cell growth assay) PMID:37787768
- plc1 (phosphoinositide phospholipase C Plc1): plc1delta (deletion, cell growth assay) PMID:37787768
- pmk1 (MAP kinase Pmk1): pmk1delta (deletion, cell growth assay) PMID:37787768; pmk1delta (deletion, cell growth assay) PMID:9762918
- ppk11 (PAK-like kinase Ppk11): ppk11delta (deletion, cell growth assay) PMID:37787768
- pub1 (HECT-type ubiquitin-protein ligase E3 Pub1): pub1delta (deletion, cell growth assay) PMID:37787768
- pvg2 (Golgi 4,6-pyruvylated galactose (PvGal) residue biosynthesis protein Pvg2): pvg2delta (deletion, cell growth assay) PMID:37787768
- pvg3 (galactosylxylosylprotein 3-beta-galactosyltransferase Pvg1): pvg3delta (deletion, cell growth assay) PMID:37787768
- pvg5 (Golgi 4,6-pyruvylated galactose (PvGal) residue biosynthesis protein Pvg5): pvg5delta (deletion, cell growth assay) PMID:37787768
- qcr9 (ubiquinol--cytochrome-c reductase subunit 9): qcr9delta (deletion, cell growth assay) PMID:37787768
- rbd1 (rhomboid protease): rbd1delta (deletion, cell growth assay) PMID:37787768
- rbd4 (rhomboid family protease): rbd4delta (deletion, cell growth assay) PMID:37787768
- rdi1 (Rho GDP dissociation inhibitor Rdi1): rdi1delta (deletion, cell growth assay) PMID:37787768
- rdl2 (thiosulfate sulfurtransferase Rdl2): rdl2delta (deletion, cell growth assay) PMID:37787768
- rex3 (exonuclease Rex3): rex3delta (deletion, cell growth assay) PMID:37787768
- rho2 (Rho family GTPase Rho2): rho2delta (deletion, cell growth assay) PMID:24498240
- rpl1702 (60S ribosomal protein uL22): rpl1702delta (deletion, cell growth assay) PMID:37787768
- rpp201 (ribosomal protein P2): rpp201delta (deletion, cell growth assay) PMID:37787768
- rps101 (40S ribosomal protein eS1): rps101delta (deletion, cell growth assay) PMID:37787768
- rps1701 (40S ribosomal protein eS17): rps1701delta (deletion, cell growth assay) PMID:37787768
- rps402 (40S ribosomal protein eS4): rps402delta (deletion, cell growth assay) PMID:37787768
- rud3 (golgin protein Rud3): rud3delta (deletion, cell growth assay) PMID:37787768
- sac12 (inositol polyphosphate phosphatase): sac12delta (deletion, cell growth assay) PMID:37787768
- scd2 (Cdc42 GTPase complex scaffold subunit Scd2): scd2delta (deletion, cell growth assay) PMID:37787768
- sck2 (serine/threonine protein kinase S6K family Sck2): sck2delta (deletion, cell growth assay) PMID:37787768
- scs2 (VAP family protein): scs2delta (deletion, cell growth assay) PMID:37787768
- sds23 (protein sds23): sds23delta (deletion, cell growth assay) PMID:37787768
- sim3 (CENP-A chaperone, NASP family, Sim3): sim3delta (deletion, cell growth assay) PMID:37787768
- sla1 (La-motif domain-containing protein): sla1delta (deletion, cell growth assay) PMID:37787768
- snf59 (SWI/SNF complex subunit Snf59): snf59delta (deletion, cell growth assay) PMID:37787768
- spn4 (septin Spn4): spn4delta (deletion, cell growth assay) PMID:37787768
- spn5 (meiotic septin Spn5): spn5delta (deletion, cell growth assay) PMID:37787768
- SPOM_SPAC16E8.13 (ubiquitin-protein ligase E3): SPAC16E8.13delta (deletion, cell growth assay) PMID:37787768
- SPOM_SPAC22H10.02 (uncharacterized protein): SPAC22H10.02delta (deletion, cell growth assay) PMID:37787768
- SPOM_SPAC4G8.08 (mitochondrial iron ion transporter): mrs4delta (deletion, cell growth assay) PMID:37787768
- SPOM_SPAPB2C8.01 (glycoprotein): pfl10delta (deletion, cell growth assay) PMID:37787768
- SPOM_SPBC56F2.05C (transcription factor): SPBC56F2.05cdelta (deletion, cell growth assay) PMID:37787768
- SPOM_SPCC1259.16 (uncharacterized protein): SPCC1259.16delta (deletion, cell growth assay) PMID:37787768
- SPOM_SPCC4F11.03C (uncharacterized protein): SPCC4F11.03cdelta (deletion, cell growth assay) PMID:37787768
- SPOM_SPCC613.02 (transporter): SPCC613.02delta (deletion, cell growth assay) PMID:37787768
- SPOM_SPCPB1C11.02 (amino-acid permease): SPCPB1C11.02delta (deletion, cell growth assay) PMID:37787768
- srb11 (cyclin CycC-like Srb mediator subunit Srb11): srb11delta (deletion, cell growth assay) PMID:37787768
- sst4 (ESCRT 0 complex subunit sst4): sst4delta (deletion, cell growth assay) PMID:29856841
- ste24 (zinc metalloprotease Ste24): ste24delta (deletion, cell growth assay) PMID:37787768
- syp1 (cytoskeletal protein Syp1): syp1delta (deletion, cell growth assay) PMID:37787768
- tma20 (RNA-binding protein Tma20): tma20delta (deletion, cell growth assay) PMID:37787768
- top1 (DNA topoisomerase I): top1delta (deletion, cell growth assay) PMID:37787768
- tra1 (SAGA complex, phosphatidylinositol pseudokinase subunit Tra1): tra1delta (deletion, cell growth assay) PMID:37787768
- twf1 (twinfilin): twf1delta (deletion, cell growth assay) PMID:37787768
- ubc14 (ubiquitin conjugating enzyme Ubc14): ubc14delta (deletion, cell growth assay) PMID:37787768
- vps20 (ESCRT-III subunit protein VPS20): vps20delta (deletion, cell growth assay) PMID:29856841
- vps25 (ESCRT-II subunit protein VPS25): vps25delta (deletion, cell growth assay) PMID:29856841
- vps32 (ESCRT-III subunit protein Vps32): vps32delta (deletion, cell growth assay) PMID:29856841
- vps36 (ESCRT-II subunit protein VPS36): vps36delta (deletion, cell growth assay) PMID:29856841
- vps71 (Swr1 complex histone chaperone module subunit Vps71): vps71delta (deletion, cell growth assay) PMID:37787768
- wss1 (DNA repair WLM domain metallopeptidase Wss1): wss1delta (deletion, cell growth assay) PMID:37787768
- ymc1 (transporter Ymc1): ymc1delta (deletion, cell growth assay) PMID:37787768
- ynd1 (apyrase): ynd1delta (deletion, cell growth assay) PMID:37787768
- yox1 (MBF complex corepressor Yox1): yox1delta (deletion, cell growth assay) PMID:37787768
- yps1 (yapsin Yps1): yps1delta (deletion, cell growth assay) PMID:37787768
- ysp2 (peptidase family M17 cytoplasmic leucyl aminopeptidase yspII (LAP yspII)): ysp2delta (deletion, cell growth assay) PMID:37787768
- zhf1 (ER zinc importer, CDF family, Zhf1): zhf1delta (deletion, cell growth assay) PMID:37787768
